Organism: Homo sapiens
Source: miEAA, NPInter mature

microRNAs (1):
hsa-miR-152-3p

microRNA set: R3HCC1L
